# ATPase regulator activity

Organism: Canis lupus familiaris
Source: Gene Ontology annotations
Aspect: molecular function
Evidence codes: IEA electronic annotation

Binds to and modulates the activity of an ATP hydrolysis activity.

Genes annotated directly (1):
- KATNB1 (katanin regulatory subunit B1): enables, IEA

Further genes annotated to more specific terms (12):
- HSPH1 (heat shock protein family H (Hsp110) member 1)
- A0A8I3MUC0
- BAG3 (BAG cochaperone 3)
- HSPA4 (heat shock protein family A (Hsp70) member 4)
- SIL1 (SIL1 nucleotide exchange factor)
- HSPA4L (heat shock protein family A (Hsp70) member 4 like)
- GRPEL1 (GrpE like 1, mitochondrial)
- HSPBP1 (HSPA (Hsp70) binding protein 1)
- BAG1 (BAG cochaperone 1)
- HYOU1 (hypoxia up-regulated 1)
- BAG5 (BAG cochaperone 5)
- BAG2 (BAG cochaperone 2)

Identifier: GO:0060590
Synonyms: ATP hydrolysis regulator activity
Parent terms: is a nucleoside-triphosphatase regulator activity
Child terms with annotated genes: adenyl-nucleotide exchange factor activity (12)
